Mental retardation-polydactyly-uncombable hair
Homo sapiens, Enrichr library Rare Diseases GeneRIF ARCHS4 Predictions

Set type: genes associated with a disease
Resource: https://www.ncbi.nlm.nih.gov/gene/about-generif

Genes (200):
BAAT, SERPINF2, C2, ITIH2, RTP3, MORC4, TST, MPV17L, ANGPTL3, VTN, GLTPD2, CYP2B6, RALGAPA1, ADH6, SLC38A3, CYP2C18, SPP2, MST1P2, AGMAT, APOC1, PIPOX, ASGR2, NR1H4, FMO5, FAM241A,
CCL16, KIAA1328, CPN2, PRODH2, INTU, BLOC1S6, APOC3, AGO3, TPH2, C4A, TMEM82, ORM2, SLC17A4, REXO1L1P, SERPIND1, UGT2B4, UGT2B7, ITIH1, CLN5, ATP9B, ABCC6, HGD, ABCG8, MLXIPL, ITIH4,
MAT1A, HPN, SEMA4G, CYP2C8, ACOX1, ACSM2B, SLC22A7, INHBC, MAB21L3, HYAL1, C5, ADAMTSL3, F2, CCDC122, CYP4F12, SAA4, HSD17B2, PON3, SFT2D2, TF, SEC16B, MBD5, SLC13A5, F5, ADH4,
SLC39A5, CFHR1, FGL1, FTO, SERPINA11, ZNF292, FAM228B, CYP4F2, DOCK7, PROC, EHHADH, GJB1, SERPINA5, FTCD, PAH, UGT1A1, GYS2, F11, FMO3, RDH16, NR1I2, PLG, HTN1, TTC3, KNG1,
FSIP2, MYORG, C3, TM4SF5, HSD17B6, APOC2, APOA5, MIPOL1, APOH, SLC22A9, HPD, ITIH3, MPST, TMEM212, HRG, ASB3, ALDH4A1, APOC4, ASTN2, SERPINA4, ABCB4, GLYCTK, ALB, ACOT12, PON1,
CYP4A11, SLCO1B1, ENTPD5, PCK2, AGXT2, ZNF37BP, CFHR5, CYP4F11, A1BG, SERPINA10, APOC4-APOC2, AGT, ASGR1, CYP4A22, PCSK6, APOA2, DPYS, MST1, NHSL1, SERPINA6, G6PC1, SLC10A1, ARG1, F7, HPR,
F12, CPB2, SLC28A1, SDS, SULT2A1, DNAJC22, AMBP, TMEM45A, GLYATL1, A1CF, C8B, SELENOP, SERPINA1, SLC2A2, HNF4A, CYP2D6, KHK, ABCG5, SERPINC1, CYP2C9, AKAP9, HAO1, C4BPB, SULT1B1, DIO1,
ANG, ORM1, ACSM2A, CYP26B1, NEDD4, CFHR2, PLGLB2, PBLD, ODF2L, CYP8B1, SLC27A5, VPS13B, SLC22A10, FRK, C8A, ERBB3, MASP2, ZNF519, SERPINA7, AGXT, AFM, OTC, RPAP2, ANKRD36, UGT2B10
